Gene list: Job involves mainly walking/standing 806
Species: Homo sapiens
Database: Enrichr library UK Biobank GWAS v1
Set type: genes mapped to variants associated with a trait
Resource: https://www.ukbiobank.ac.uk/tag/gwas/

Genes (15):
ATXN1L, BSN, EXOC4, FZD7, LSM4, MEF2C, NFIX, PFKFB4, POU3F2, RHOA, SLC9A9, SSTR4, TENM4, TET2, TOPAZ1
